# TG(20:5(5Z,8Z,11Z,14Z,17Z)/20:3n6/22:5(7Z,10Z,13Z,16Z,19Z))

Organism: Homo sapiens
Source: Harmonizome dataset HMDB Metabolites of Enzymes
Set type: metabolite
Association: protein-metabolite associations by manual literature curation
Measurement: association by literature curation

Genes (34):
- APOA1 (apolipoprotein A1)
- APOA4 (apolipoprotein A4)
- APOA5 (apolipoprotein A5)
- APOB (apolipoprotein B)
- APOC3 (apolipoprotein C3)
- APOE (apolipoprotein E)
- CD36 (CD36 molecule (CD36 blood group))
- CEL (carboxyl ester lipase)
- CES1 (carboxylesterase 1)
- CETP (cholesteryl ester transfer protein)
- CPT1A (carnitine palmitoyltransferase 1A)
- CPT1B (carnitine palmitoyltransferase 1B)
- CPT2 (carnitine palmitoyltransferase 2)
- DGAT1 (diacylglycerol O-acyltransferase 1)
- DGAT2 (diacylglycerol O-acyltransferase 2)
- LIPA (lipase A, lysosomal acid type)
- LIPC (lipase C, hepatic type)
- LIPE (lipase E, hormone sensitive type)
- LIPF (lipase F, gastric type)
- LIPG (lipase G, endothelial type)
- LPL (lipoprotein lipase)
- MGLL (monoglyceride lipase)
- MOGAT1 (monoacylglycerol O-acyltransferase 1)
- MOGAT2 (monoacylglycerol O-acyltransferase 2)
- MOGAT3 (monoacylglycerol O-acyltransferase 3)
- MTTP (microsomal triglyceride transfer protein)
- P4HB (prolyl 4-hydroxylase subunit beta)
- PLB1 (phospholipase B1)
- PNLIP (pancreatic lipase)
- PNLIPRP1 (pancreatic lipase related protein 1)
- PNLIPRP2 (pancreatic lipase related protein 2 (gene/pseudogene))
- PNPLA3 (patatin like domain 3, 1-acylglycerol-3-phosphate O-acyltransferase)
- PNPLA4 (patatin like domain 4, phospholipase and triacylglycerol lipase)
- SLC27A1 (solute carrier family 27 member 1)

Link: http://www.hmdb.ca/metabolites/HMDB55758
